# ITPase activity

Organism: Escherichia coli K-12
Source: Gene Ontology annotations
Aspect: molecular function
Evidence codes: EXP inferred from experiment; IEA electronic annotation

Catalysis of the reaction: ITP + H2O = IDP + H+ + phosphate.

Genes annotated directly (1):
- yjjX (inosine/xanthosine triphosphatase): enables, EXP PMID:16216582; IEA

Identifier: GO:0103023
Parent terms: is a ribonucleoside triphosphate phosphatase activity
